U1 snRNA binding
Xenopus tropicalis, Gene Ontology annotations

Binding to a U1 small nuclear RNA (U1 snRNA).

Identifier: GO:0030619
Parent terms: is a snRNA binding
Aspect: molecular function
Evidence codes: IBA biological aspect of ancestor; IEA electronic annotation; ISS sequence or structural similarity

Genes annotated directly (5):
- snrpc (small nuclear ribonucleoprotein polypeptide C): enables, IEA
- snrpb2 (small nuclear ribonucleoprotein polypeptide B): enables, IBA
- coil (coilin): enables, IBA
- snrpa (small nuclear ribonucleoprotein polypeptide A): enables, IBA
- snrnp70 (small nuclear ribonucleoprotein, U1 70kDa subunit): enables, IEA; ISS; IBA
